HSDL1
Homo sapiens, miEAA, miRTarBase mature

microRNAs (9):
hsa-miR-5087 hsa-miR-455-3p hsa-miR-2113 hsa-miR-4316 hsa-miR-6804-5p hsa-miR-1294 hsa-miR-523-3p hsa-miR-155-5p hsa-miR-340-5p
